Factor: SMARCA2 (SWI/SNF related BAF chromatin remodeling complex subunit ATPase 2)
Species: Homo sapiens
Database: ChIP-Atlas target genes
Method: ChIP-seq peaks within 1 kb of the transcription start site, averaged over public experiments; at most 1,000 genes are listed

Genes ranked by mean peak score (999):
MTRNR2L8, MTRNR2L2, LY6K, GARS1, NUCKS1, YJU2B, SFSWAP, BRPF1, SH3BP4, PDE12, HARBI1, ATG13, RGPD2, RGPD1, ARMC8, FBXO8, CEP44, CMSS1, MCC, RAD51AP1, FERRY3, KCNMA1, MSANTD3, YAP1, TIMM22,
HMGCR, HMGCS1, HRH1, SNRNP35, MSMO1, ARL1, KRT80, SUN1, EXOSC8, TIMM9, KIAA0586, GSN, PSMC3, SQLE, ALG5, SREBF2, SETD1A, GGNBP2, MAPRE2, PLEKHG4, TELO2, RCAN1, TBL1X, RFFL, SMARCE1,
CCDC198, NEBL, GABARAPL1, SYTL2, NHLRC2, DCLRE1A, BFSP1, FDPS, PPP1R37, NPTN, RASGRP3, MFSD6, S100A2, NUFIP2, SNAP25, PTPRM, MGAT5B, COTL1, MAP2K3, EEF1A1, SLC25A45, RHOBTB2, NNMT, CREB5, EMP1,
EFR3A, CYP51A1, RTN4, ABL2, SMAD3, IL7R, CYP1B1, TBC1D1, CD59, FDFT1, IDI1, HSD17B7, PTP4A1, STK40, ISG20, S100A12, RNF139, LINC01638, BMERB1, PPCDC, CSTF1, AURKA, SPRED2, SLC45A4, IQSEC3,
LEKR1, BEST3, STAT3, NIBAN2, SRI, PRKAG2, CTNNAL1, TMEM170A, GNAL, C18orf63, TLN2, FGF1, KPNA7, PKD1L2, NFE2L2, NEDD4, ZBTB38, MBNL2, AVPI1, CXCL8, LATS1, ZNF474, FHL1, MRPS24, PDE7B,
KCTD20, PTPRH, KRT8, UBB, GFOD1, STRA6, MAP3K7CL, MAN1C1, TRIB1, BZW2, ANKRD1, ITGB2, DHRS3, C20orf141, C10orf90, JMJD1C, NR4A1, LYST, RBL1, GLTPD2, SPATA12, SOD2, SMAD7, NOCT, ANKRD28,
MVK, CHMP1B, ERCC1, PPFIBP2, ASAP1, CD55, PI3, VGLL4, COQ8B, MEF2C, IFRD1, CHD1, LFNG, DST, TTC39C, ATAD2, TAGLN2, ERLN, OSMR, ABHD2, APP, ZNF668, ANK1, ZNF335, PHACTR4,
LMNA, LGALS8, SYBU, POGLUT3, MVD, GBA1, PLD1, RIN1, KIAA1217, TGFBR2, ECT2, NCEH1, ZNF76, AXL, LIMA1, AMOTL2, KMT5C, ZC3H6, RRAS, HDAC7, MARCHF4, MTF2, RPS26, LGALSL, ZFP91,
CLTC, IKBKG, KRTAP21-3, STAT1, PAM, EIF4E, RBPJ, CALM2, GBE1, PRIM2, IGF2BP2, PPP6R1, CHGB, SLFN12, ARL14EPL, YBX3, DYNLT4, BTBD19, EIF5A2, ABCG1, CCNL1, NFKBIA, HOXA5, EVI2B, LPP,
ANKRD40, ACTBL2, TSHR, NME1-NME2, NME1, CAPN2, LPXN, TANK, TEX2, IL4, TSC1, GFI1B, TM4SF4, ATP5MC2, DNAJB2, TRIM16L, CPA4, KLRD1, ITPRIP, COL21A1, CLCN3, HSF2, SH3TC2, RAI14, CHN1,
ARL14, TNFAIP6, SLC9B1, SEPTIN9, CCSER2, EHBP1, ITPKC, SERPINB7, PALM2AKAP2, MIDEAS, GPRC5A, PDCD1LG2, ANKRD17, PCBP2, PCBP3, MYADM, SLC2A14, ADGRG1, PTCHD4, GREB1, FMO4, TMEM71, ADIPOR1, NDST1, LAPTM5,
KRTAP2-4, KDM3A, MXRA8, SPIDR, SH3D19, L3HYPDH, TES, CPEB2, NR1H4, ECM2, PLEC, CLDN12, LMO7, ID1, NEK10, SLC25A28, PAMR1, UNC80, CCNG2, HRCT1, ZNF620, CCNI, TRIM5, MDM2, S100A16,
TLR6, EPB41L2, EIF2AK3, CXCL2, IL16, NBEAL1, LATS2, SRPX2, OXR1, KRTAP4-9, IFI16, NUP107, ARL4A, LZTFL1, VWA7, MAP1B, NUF2, PRNP, BCL2L13, BRWD1, SERINC3, CCDC86, HSPB8, FAM13A, DNAJC6,
YPEL5, AGAP11, LRP6, HES4, DDAH1, HES1, AHCYL1, ABLIM1, MED23, ACAT2, RIMKLB, LTBP1, PACSIN2, USP36, GLIS1, ATF6, RNF43, MICAL2, BDKRB2, CALD1, PIP4P1, MAD2L1BP, SARAF, TNC, TRPC4AP,
SSBP2, ACYP2, SDCBP, STX16, RBM25, DSTN, CREM, SLC9A8, SLC22A4, SCG2, HDAC9, CCN5, DUSP6, AEBP1, EIF2D, FGD4, PTK2, ADGRF4, SEH1L, DSTYK, DOCK9, TXNDC11, PHLDB1, SRPK2, RXRA,
RHOJ, DMPK, GLIPR1, ZBTB20, CHI3L2, VAV3, CCDC102B, RAB37, NCOA7, ETS1, PANK3, RAB30, CEP85L, SACK1A, ADIPOR2, PLAAT5, HNRNPD, GPR68, SPAG9, CBFA2T2, CTHRC1, SLC7A11, SALL4, COL7A1, LYPD1,
KRTAP2-3, SSBP1, CHMP4B, BDKRB1, TCEANC, PRMT9, TTC7A, SYT12, HIF3A, CD109, CCDC33, PHF10, MTRNR2L9, BAZ2A, NOLC1, NFX1, UBXN4, TNFRSF12A, LOC100996750, KRTAP4-7, SLC50A1, CCDC88A, UBALD2, PCGF5, NOTCH2NLA,
ARF6, TIMP1, NFATC2, MAPK1IP1L, LAMC1, PRR5L, MICALL1, TBC1D22A, PRR7, PRDM10, UTP3, ARNT, HNMT, PNN, CIMAP1C, DPY19L4, C4orf51, FOXJ3, DAW1, MAST2, PPARG, MOB4, KCTD9, CDCA2, NKIRAS1,
MXRA7, SYNC, RAPGEF2, XYLB, TREM1, METTL9, SC5D, IL6R, DAGLB, NPAS1, CCDC107, NUDCD3, PIWIL2, ZNF106, GLRX, UGT2B7, SLC26A11, SGSH, WFDC10B, BIRC3, GABPB2, ANK3, HPD, BCL2A1, TMX4,
GPN1, CCDC121, SPTLC3, SASH1, ABCA9, RAB11FIP3, HNRNPUL1, NCOA4, COPS4, RPL6, PTPN11, SCAND1, SLPI, HEATR5A, CPLX2, PPP5D1P, LIFR, CIC, CALM3, AGXT2, HSF1, BOP1, PMEPA1, ATXN2L, CCL26,
IL4I1, MTHFR, CLCN6, LOC388282, MCTP1, TRAF3IP3, ACVR1, TFRC, SPAG4, SEC23A, PAPLN, COL5A3, ASXL2, ILF2, SLMAP, VTA1, NMBR, EIF2AK4, HEXIM1, VPS35L, MAP1LC3B2, HINT3, AP1G1, WDR74, LSM5,
SERPINB8, PROSER3, IL1R1, HSPB6, MIA2, CTSS, POMP, USP22, TOMM40, CSRNP1, KPNA4, POLDIP3, NBN, HSPE1-MOB4, HSPE1, HSPD1, SLC46A3, HECTD1, KMT5B, BLTP3B, MRPL34, CLCF1, MXD1, HMGB1, LARP1,
ANKRD13C, ATF3, GTPBP2, TMEM9, CNKSR3, WBP1L, TM4SF19, SYT16, MED18, HIBADH, USP2, MILR1, DDX18, CSPP1, GORASP2, COL12A1, PSORS1C1, CTNNB1, HBP1, FAAP20, TUT1, PSMD3, UBE2B, KDM5A, CDKL3,
CCDC77, PRDM11, STRN3, RPN2, AP4S1, MIA3, F11R, SCOC, NR4A3, TRIP4, CCPG1, PIERCE2, LSMEM1, POLR2M, H1-2, EMP3, LACC1, CCDC122, TJP2, SULT1A4, SULT1A3, CCN2, C1S, TMOD3, PWWP2A,
RABGGTA, ZNF3, CACUL1, RAD52, KMT2A, STAT6, FBXO5, PARP2, HNRNPH1, CHRNA9, MED25, ADGRF5, SLC35E2B, DDX59, ZSWIM7, TTC19, RB1CC1, PPP1R21, P4HTM, EIF3F, SLC25A21, RUNX2, WDR43, SPOP, EPM2A,
GPR39, RPL21, NREP, INPP4B, UNK, UBC, LIMS1, ZNF337, KPNB1, DHRS9, ZSCAN31, SP1, RAB29, FLCN, TBC1D15, H4C12, SEC16B, VIM, NOTCH2NLC, SLC49A4, PRKN, PACRG, HSPBAP1, TOM1L2, DRC3,
SH2D5, RPL24, OXSR1, GSDMC, UACA, KMT2D, PARP4, NCOA3, IL1B, TMEM144, STARD4, LRRC37A3, IL31RA, NIPAL3, TCAF2, ISG15, DRG2, RNF114, SYNE3, SLC22A23, SIRT4, FLOT1, MRPL45, MMP10, PPP1R15B,
DDX60L, PALMD, CEP135, CDC14B, ZCCHC3, AHCYL2, CEP120, PTPN22, RPL27, SLC60A2, WHRN, RBBP5, DTNA, AKT3, THBS1, SLC7A6, FAM227B, DTWD1, DENR, COQ7, POLR3E, VWC2L, PSIP1, RBM19, PPME1,
C2CD3, ATR, SERTAD2, MIMS2, CYREN, AGK, MITF, RMND1, DCPH1, RUNX1, IST1, UEVLD, MRPS23, TCF3, CUEDC1, TXNRD1, KDSR, TRIP6, TNFAIP1, PTX3, MTBP, MRPS30, MRPL13, RUVBL1, PNPLA8,
GLO1, TCF4, NSUN6, IPO4, FRA10AC1, ARL5B, YARS1, S100PBP, NR1D1, UQCC6, PSMA1, OSR2, FBXO46, S100A8, PPP1R12B, NAPA, ULK4, CELF1, LOC101928841, RNASEH1, GARIN3, UBAP1, TNFAIP2, MRPS15, NBPF1,
PHOSPHO2, NOTCH2, CFAP210, ENKUR, THBS3, SLC25A32, MTX1, GABARAP, DCLK1, DCAF13, RC3H2, DR1, DHX8, C6orf132, RPS3A, GBP2, ARHGAP24, IFNGR1, ASF1A, NCBP3, TMEM60, PHTF2, TBC1D5, SYNRG, EIF2S3,
BHLHE40, SPATA2, LOC645177, GALM, FOCAD, CREB3L2, LINC02909, ST3GAL5, CALHM5, USPL1, STC1, SLC33A1, CRLS1, NDUFS7, ADGRG3, SMIM14, SEC14L1, GATAD2A, IQCH, AAGAB, SDSL, HEXIM2, SPATA1, GNG5, SEC13,
IFT52, KRTAP4-6, GZF1, DIO2, MPP4, DDX42, CCDC47, FKBP9, FAP, ZNF331, PYDC5, PPM1B, PKP4, ARID5B, WDR27, TNPO3, C6orf120, BCAT1, SCD, PABPN1, IL6, COLEC12, ZKSCAN2, SSH1, VNN3P,
NDUFAF5, ESF1, ANKRD46, GLDN, ATP2B1, TCF12, RILP, RBM45, NDRG1, DCP1B, SCAF11, REV3L, TREX1, RBM17, NAMPT, TMEM265, TIGD2, NAA35, EPN2, SLC3A2, SCARB1, GPSM3, B3GALNT2, SLC39A13, SESN2,
LTA4H, TSEN15, MYG1, AKAP13, TMEM52B, STING1, RABEP1, DHCR7, SGIP1, RSU1, SLC25A26, MEF2A, NUP188, EIF4A2, DOLK, SH2D2A, NTRK1, CAST, UAP1, TMEM97, BNIP3L, SLC36A4, DCN, STMP1, ACSS2,
SMARCD2, CCDC12, UBA7, OSER1, DTD2, AP3S2, DRC8, CNTN1, SCRT2, CTH, N4BP2, RTL3, PTDSS1, MTERF3, FAM107B, SPECC1, ITGB1, GPR87, PDE8A, IFIT3, FRMD6, TSFM, PRUNE1, MINDY1, RPL35A,
KDM5C, DRC9, H4C11, AGTRAP, RARB, ACTR3C, ZNF410, FBXW7, BORCS5, TRIP12, FBXO36, ABCB6, IFT20, ASNSD1, ASDURF, LIMK1, ZFP64, MTMR2, LDHA, HDAC1, SLC44A1, PAFAH2, VOPP1, SH3TC1, MYPN,
EIF4A1, LAMP1, AGT, UNKL, PET117, KAT14, FADS2, DLC1, DCAF8, CCDC59, PDZK1, DDX60, SPRED1, SLC19A2, CCDC61, ACTR3, USP15, PRUNE2, DSE, PDXDC1, PURB, NEURL2, MCFD2, CTSA, AHI1,
POLD4, PGK1, INSIG1, PHLDB2, ITGAV, CYTH1, NOTCH2NLB, HTR5A, WTAP, VPS26C, OMA1, MTHFD1L, H4C3, DAB1, PDE4D, VAMP5, TCERG1, MOK, ERMP1, ACTA2, TMCO4, MBNL1, SLX1B, SLX1A, BOLA2B,
BOLA2, CFL2, CCAR2, HIVEP2, AP5S1, PLEKHG2, SERPINB1, KIF23, KDM1A, POLR3B, GNAI2, CBX5, RELT, LCN2, FBXO11, BIN1, USP9X, CDK17, USP32, TGIF1, IBTK, H6PD, FER, AP3B1
